# TIOTIDINE

Organism: Homo sapiens
Source: Probes & Drugs

Targets (4):
- CYP3A4 (cytochrome P450 family 3 subfamily A member 4): biochemical pActivity 4.8
- MAPT (microtubule associated protein tau): biochemical pActivity 4.35
- CYP2D6 (cytochrome P450 family 2 subfamily D member 6 (gene/pseudogene)): biochemical pActivity 5.9
- HRH2 (histamine receptor H2): antagonist; biochemical pActivity 8.2; cellular pActivity 7.7
